GO term: cellular heat acclimation
Species: Nakaseomyces glabratus CBS 138
Database: Gene Ontology annotations
Description: Any process that increases heat tolerance of a cell in response to high temperatures.
Identifier: GO:0070370
Synonyms: cellular thermotolerance
Parent terms: is a heat acclimation; is a cellular response to heat
Aspect: biological process
Evidence codes: IMP mutant phenotype

Genes annotated directly (3):
- CNB1 (calcineurin regulatory subunit B): acts upstream of or within, IMP PMID:22690377
- CNA1: acts upstream of or within, IMP PMID:22690377
- RCN1 (Rcn1p): acts upstream of or within, IMP PMID:22690377
